Disease: erythrokeratodermia variabilis et progressiva 5
Species: Homo sapiens
Database: Alliance of Genome Resources disease annotations
Description: An erythrokeratodermia variabilis that has material basis in homozygous mutation in the KRT83 gene on chromosome 12q13.
Identifier: DOID:0080251
Synonyms: EKVP5
Parent terms: is a erythrokeratodermia variabilis; is a autosomal recessive disease
Evidence codes: IAGP association of genotype and phenotype

Associated genes (1):
- KRT83 (keratin 83): implicated, IAGP
